cellular response to nutrient levels
Macaca mulatta, Gene Ontology annotations

Any process that results in a change in state or activity of a cell (in terms of movement, secretion, enzyme production, gene expression, etc.) as a result of a stimulus reflecting the presence, absence, or concentration of nutrients.

Identifier: GO:0031669
Parent terms: is a response to nutrient levels; is a cellular response to stimulus
Child terms with annotated genes: cellular response to starvation (131); cellular response to nutrient (21); cellular response to nitrogen levels (13)
Aspect: biological process
Evidence codes: IBA biological aspect of ancestor; IEA electronic annotation

Genes annotated directly (2):
- UCN2 (urocortin 2): involved in, IBA
- A0A5F7ZY49: involved in, IBA

Genes annotated directly: involved in, IEA (24):
RHEB, RRAGC, CREBBP, EP300, LAMTOR3, GAS6, PRKAB2, MIOS, LAMTOR4, PRKAA2, WDR24, PRKAG3, MTOR, WDR59, PRKAA1, RPTOR, SEC13, EIF4G1, PRKAB1, LAMTOR2, PRKAG1, PPARD, OTUD3, RRAGA

Further genes annotated to more specific terms (137):
- ZC3H12A (zinc finger CCCH-type containing 12A)
- NUPR2 (nuclear protein 2, transcriptional regulator)
- RRP8 (ribosomal RNA processing 8)
- WIPI1 (WD repeat domain, phosphoinositide interacting 1)
- GABARAPL1 (GABA type A receptor associated protein like 1)
- KLF10 (KLF transcription factor 10)
- CDKN1A (cyclin dependent kinase inhibitor 1A)
- PAK5 (p21 (RAC1) activated kinase 5)
- SAR1A (secretion associated Ras related GTPase 1A)
- EIF2AK3 (eukaryotic translation initiation factor 2 alpha kinase 3)
- CARTPT (CART prepropeptide)
- ATG14 (autophagy related 14)
- PDK4 (pyruvate dehydrogenase kinase 4)
- LRRK2 (leucine rich repeat kinase 2)
- LPL (lipoprotein lipase)
- PAK2 (p21 (RAC1) activated kinase 2)
- SREBF1 (sterol regulatory element binding transcription factor 1)
- TRIM32 (tripartite motif containing 32)
- SFRP1 (secreted frizzled related protein 1)
- SUV39H1 (SUV39H1 histone lysine methyltransferase)
- ALB (albumin)
- SH3GLB1 (SH3 domain containing GRB2 like, endophilin B1)
- KAT5 (lysine acetyltransferase 5)
- WIPI2 (WD repeat domain, phosphoinositide interacting 2)
- SAMTOR (S-adenosylmethionine sensor upstream of mTORC1)
- BECN1 (beclin 1)
- GABARAPL2 (GABA type A receptor associated protein like 2)
- VPS41 (VPS41 subunit of HOPS complex)
- FES (FES proto-oncogene, tyrosine kinase)
- GABARAP (GABA type A receptor-associated protein)
- JMY (junction mediating and regulatory protein, p53 cofactor)
- F7C0Z6
- PRKAG2 (protein kinase AMP-activated non-catalytic subunit gamma 2)
- NCOA1 (nuclear receptor coactivator 1)
- NPRL3 (NPR3 like, GATOR1 complex subunit)
- MYBBP1A (MYB binding protein 1a)
- MICU1 (mitochondrial calcium uptake 1)
- PRMT1 (protein arginine methyltransferase 1)
- NFE2L2 (NFE2 like bZIP transcription factor 2)
- SIRT1 (sirtuin 1)
- SZT2 (SZT2 subunit of KICSTOR complex)
- TSC2 (TSC complex subunit 2)
- YWHAG (tyrosine 3-monooxygenase/tryptophan 5-monooxygenase activation protein gamma)
- WDR45 (WD repeat domain 45)
- EIF2AK2 (eukaryotic translation initiation factor 2 alpha kinase 2)
- LOC702827 (gamma-aminobutyric acid receptor-associated protein)
- NUAK2 (NUAK family kinase 2)
- GCN1 (GCN1 activator of EIF2AK4)
- FOXO1 (forkhead box O1)
- PPARA (peroxisome proliferator activated receptor alpha)
- LOC709988
- RRAGD (Ras related GTP binding D)
- MCU (mitochondrial calcium uniporter)
- LOC712661 (perilipin-2)
- SESN2 (sestrin 2)
- PAK1 (p21 (RAC1) activated kinase 1)
- LAMP2 (lysosomal associated membrane protein 2)
- PLIN3 (perilipin 3)
- LARS1 (leucyl-tRNA synthetase 1)
- BMPR2 (bone morphogenetic protein receptor type 2)
- FOXO3 (forkhead box O3)
- ZFYVE1 (zinc finger FYVE-type containing 1)
- STK11 (serine/threonine kinase 11)
- SESN3 (sestrin 3)
- FLCN (folliculin)
- MAP1LC3A (microtubule associated protein 1 light chain 3 alpha)
- RRAGB (Ras related GTP binding B)
- YWHAH (tyrosine 3-monooxygenase/tryptophan 5-monooxygenase activation protein eta)
- RIPOR1 (RHO family interacting cell polarization regulator 1)
- RNF167 (ring finger protein 167)
- PRKD1 (protein kinase D1)
- STK24 (serine/threonine kinase 24)
- FOLR2 (folate receptor beta)
- RNF152 (ring finger protein 152)
- HSPA5 (heat shock protein family A (Hsp70) member 5)
- PLD1 (phospholipase D1)
- MAPK1 (mitogen-activated protein kinase 1)
- SREBF2 (sterol regulatory element binding transcription factor 2)
- MAP1LC3C (microtubule associated protein 1 light chain 3 gamma)
- TSC1 (TSC complex subunit 1)
- F6Y253
- STK26 (serine/threonine kinase 26)
- LOC711440 (aldo-keto reductase family 1 member C3)
- HNRNPA1 (heterogeneous nuclear ribonucleoprotein A1)
- CYP27B1 (cytochrome P450 family 27 subfamily B member 1)
- TFEB (transcription factor EB)
- TTC5 (tetratricopeptide repeat domain 5)
- CSNK1A1 (casein kinase 1 alpha 1)
- PAK6 (p21 (RAC1) activated kinase 6)
- NPRL2 (NPR2 like, GATOR1 complex subunit)
- INHBB (inhibin subunit beta B)
- VDR (vitamin D receptor)
- ATG7 (autophagy related 7)
- AXIN1 (axin 1)
- CDON (cell adhesion associated, oncogene regulated)
- YWHAZ (tyrosine 3-monooxygenase/tryptophan 5-monooxygenase activation protein zeta)
- ATF2 (activating transcription factor 2)
- NCOA3 (nuclear receptor coactivator 3)
- YME1L1 (YME1 like 1 ATPase)
- CLEC16A (C-type lectin domain containing 16A)
- MAT2A (methionine adenosyltransferase 2A)
- MTMR3 (myotubularin related protein 3)
- TBL2 (transducin beta like 2)
- MAPK8 (mitogen-activated protein kinase 8)
- MAP1LC3B (microtubule associated protein 1 light chain 3 beta)
- MAPK3 (mitogen-activated protein kinase 3)
- F7HI62
- MAP3K5 (mitogen-activated protein kinase kinase kinase 5)
- KRT20 (keratin 20)
- ATG5 (autophagy related 5)
- TBC1D7 (TBC1 domain family member 7)
- SMDT1 (single-pass membrane protein with aspartate rich tail 1)
- GAS2L1 (growth arrest specific 2 like 1)
- SAR1B (secretion associated Ras related GTPase 1B)
- GPR155 (G protein-coupled receptor 155)
- PDK2 (pyruvate dehydrogenase kinase 2)
- PCSK9 (proprotein convertase subtilisin/kexin type 9)
- FNIP1 (folliculin interacting protein 1)
- ITFG2 (integrin alpha FG-GAP repeat containing 2)
- FOLR1 (folate receptor alpha)
- ASNS (asparagine synthetase (glutamine-hydrolyzing))
- SESN1 (sestrin 1)
- EIF2AK4 (eukaryotic translation initiation factor 2 alpha kinase 4)
- ATF3 (activating transcription factor 3)
- PAK4 (p21 (RAC1) activated kinase 4)
- PIK3C3 (phosphatidylinositol 3-kinase catalytic subunit type 3)
- RPS6KB1 (ribosomal protein S6 kinase B1)
- GBA1 (glucosylceramidase beta 1)
- PSENEN (presenilin enhancer, gamma-secretase subunit)
- PIK3R4 (phosphoinositide-3-kinase regulatory subunit 4)
- POSTN (periostin)
- BECN2 (beclin 2)
- EIF2S1 (eukaryotic translation initiation factor 2 subunit alpha)
- KICS2 (KICSTOR subunit 2)
- ATF4 (activating transcription factor 4)
- IFI16 (interferon gamma inducible protein 16)
- KPTN (kaptin, actin binding protein)
